positive regulation of cell development
Mus musculus, Gene Ontology annotations

Any process that increases the rate, frequency or extent of the progression of the cell over time, from its formation to the mature structure. Cell development does not include the steps involved in committing a cell to a specific fate.

Identifier: GO:0010720
Parent terms: is a positive regulation of cell differentiation; is a regulation of cell development
Regulates: positively regulates cell development
Child terms with annotated genes: positive regulation of cell morphogenesis (72); positive regulation of skeletal muscle fiber development (8); positive regulation of neurogenesis (320); positive regulation of cardiac muscle fiber development (1); positive regulation of oocyte development (3); positive regulation of endothelial cell development (8); positive regulation of chondrocyte development (1); positive regulation of cell maturation (14); positive regulation of hemopoiesis (220); positive regulation of establishment of Sertoli cell barrier (2); positive regulation of intestinal epithelial cell development (1); positive regulation of type B pancreatic cell development (2)
Aspect: biological process
Further genes annotated only to more specific terms: 549
Evidence codes: IEA electronic annotation; IGI genetic interaction

Genes annotated directly (2):
- Hoxa11 (homeobox A11): acts upstream of or within, IGI with Hoxd11 (positively regulates cell development) PMID:14668414
- Hoxd11 (homeobox D11): acts upstream of or within, IGI with Hoxa11 (positively regulates cell development) PMID:14668414

Genes annotated directly: involved in, IEA (6):
- Il34 (interleukin 34)
- Notch1 (notch 1)
- Notch2 (notch 2)
- Sox11 (SRY (sex determining region Y)-box 11)
- Sox12 (SRY (sex determining region Y)-box 12)
- Sox4 (SRY (sex determining region Y)-box 4)
